Organism: Bos taurus
Source: Gene Ontology annotations
Aspect: biological process
Evidence codes: IEA electronic annotation

Genes annotated directly (3):
- MTPAP (mitochondrial poly(A) polymerase): involved in, IEA
- LRPPRC (leucine rich pentatricopeptide repeat containing): involved in, IEA
- PNPT1 (polyribonucleotide nucleotidyltransferase 1): involved in, IEA

GO term: mitochondrial mRNA polyadenylation
The enzymatic addition of a sequence of 40-60 adenylyl residues at the 3' end of a eukaryotic mitochondrial mRNA primary transcript. Mitochondria contain both stabilizing and destabilizing poly(A) tails.
Identifier: GO:0097222
Parent terms: is a mitochondrial RNA processing
